Smooth Muscle Cell Proliferation
Homo sapiens, miEAA, TAM Function precursor

microRNAs (18):
- hsa-mir-222
- hsa-mir-15b
- hsa-mir-124-1
- hsa-mir-599
- hsa-mir-140
- hsa-mir-10a
- hsa-mir-138-1
- hsa-mir-124-2
- hsa-mir-147b
- hsa-mir-138-2
- hsa-mir-147a
- hsa-mir-27a
- hsa-mir-145
- hsa-mir-100
- hsa-mir-143
- hsa-mir-21
- hsa-mir-124-3
- hsa-mir-4323
